Organism: Arabidopsis thaliana
Source: Gene Ontology annotations
Aspect: biological process
Evidence codes: IEA electronic annotation

Genes annotated directly (1):
- AT3G45430 (Concanavalin A-like lectin protein kinase family protein): involved in, IEA

GO term: G protein-coupled purinergic nucleotide receptor signaling pathway
A G protein-coupled receptor signaling pathway initiated by an extracellular purine nucleotide binding to its receptor, and ending with the regulation of a downstream cellular process.
Identifier: GO:0035589
Synonyms: G-protein coupled purinergic nucleotide receptor signaling pathway; G-protein coupled purinergic nucleotide receptor signalling pathway; P2Y receptor signaling pathway
Parent terms: is a purinergic nucleotide receptor signaling pathway
